# Telmisartan

Organism: Homo sapiens
Source: DSigDB
Evidence: approved drug, ChEMBL activity

Targets (5):
- EHMT2 (euchromatic histone lysine methyltransferase 2): Potency 4466.8 nM
- GNAS (GNAS complex locus): Potency 3162.3 nM
- HSD17B10 (hydroxysteroid 17-beta dehydrogenase 10): Potency 31622.8 nM
- NPSR1 (neuropeptide S receptor 1): Potency 1258.9 nM
- USP1 (ubiquitin specific peptidase 1): Potency 50118.7 nM
